microRNA set: ZNF277
Species: Homo sapiens
Database: miEAA, NPInter mature

microRNAs (16):
hsa-miR-1226-3p, hsa-miR-1231, hsa-miR-542-3p, hsa-miR-587, hsa-miR-514b-3p, hsa-miR-762, hsa-miR-380-3p, hsa-miR-155-3p, hsa-miR-1283, hsa-miR-138-2-3p, hsa-miR-2054, hsa-miR-100-3p, hsa-miR-130a-3p, hsa-miR-1299, hsa-miR-579-3p, hsa-miR-4273
